# ribonuclease MRP complex

Organism: Drosophila melanogaster
Source: Gene Ontology annotations
Aspect: cellular component
Evidence codes: IBA biological aspect of ancestor; IEA electronic annotation; ISS sequence or structural similarity; NAS non-traceable author statement; TAS traceable author statement

A ribonucleoprotein complex that contains an RNA molecule of the snoRNA family, and cleaves the rRNA precursor as part of rRNA transcript processing. It also has other roles: In S. cerevisiae it is involved in cell cycle-regulated degradation of daughter cell-specific mRNAs, while in mammalian cells it also enters the mitochondria and processes RNAs to create RNA primers for DNA replication.

Genes annotated directly (9):
- Pop1 (POP1 ribonuclease P/MRP subunit): part of, NAS PMID:31287870; IEA; ISS; IBA
- Pop4 (POP4 ribonuclease P/MRP subunit): part of, NAS PMID:31287870; IEA; ISS; IBA
- Pop5 (POP5 ribonuclease P/MRP subunit): part of, NAS PMID:31287870; ISS; IBA
- RNaseMRP:RNA (Ribonuclease MRP RNA): part of, TAS PMID:20855541; IEA
- Rpp14a (Ribonuclease P/MRP subunit p14 a): part of, NAS PMID:31287870
- Rpp14b (Ribonuclease P/MRP subunit p14 b): part of, NAS PMID:31287870
- Rpp20 (Ribonuclease P protein subunit p20): part of, NAS PMID:31287870; IEA; ISS
- Rpp25 (Ribonuclease P/MRP subunit p25): part of, NAS PMID:31287870; ISS; IBA
- Rpp30 (RNaseP protein p30): part of, NAS PMID:31287870; ISS

Identifier: GO:0000172
Synonyms: ribonuclease mitochondrial RNA processing complex; RNase MRP complex
Parent terms: is a sno(s)RNA-containing ribonucleoprotein complex; is a endoribonuclease complex
